Organism: Homo sapiens
Source: DisGeNET, all sources
Class: Neoplastic Process

Score 0.3 or more (6):
SSX1, SSX2, SS18, BCL2, VIM, SHCBP1

Score 0.1 to 0.3 (4):
- CD38 (CD38 molecule)
- SYT1 (synaptotagmin 1)
- TLE1 (TLE family member 1, transcriptional corepressor)
- SSX2B (SSX family member 2B)

Score below 0.1, mostly text-mined (289):
SMARCB1 CTAG1B CTNNB1 TP53 CTAG1A ERBB2 EWSR1 EGFR KIT CD99 SSX4 FZD10 CCND1 CD34 BCOR CDKN2A CTSS EZH2 IGF1 IGF1R IGF2 MET PDGFRA TNF VEGFA
PROM1 SS18L1 HEATR3 CDH1 FOXM1 HGF IL1B MDM2 MMP2 MUC1 SOX2 STAT3 PAX8 ARR3 CASR ATF2 CRK CXADR ELF3 ETFA F5 HBA2 HBG1 IL10 IL17A
MKI67 MMP9 ABCC1 NME1 YBX1 OAT PAX3 ABCB1 PRKAR1A MAPK1 MAPK3 SALL2 CXCL12 SOX10 SPG7 TGFB1 VCAM1 CXCR4 BANF1 HDAC9 NR1I3 TRIM13 TNFSF13B HPSE RASSF1
PRAME CD274 ZNF654 ANKRD36B MIR206 CXADRP1 H3P10 ALB ALDH1A1 ALK APC AQP8 FASLG AQP5 AQP9 ATR ATRX BCL6 BCR CFB BIK BMP6 CAV1 CD68 CDK4
CDK9 CDKN1A CDKN1B CDKN3 CLDN7 CRABP1 MAPK14 CSK CTLA4 ACE DECR1 DUSP6 EGR1 ELK1 ENO2 EP300 EPHB2 ERCC5 ERG ESR1 F2 F2RL1 FGFR2 FOXO1 FOLH1
GAB1 GLB1 GLO1 GSK3B HBA1 HBB HBG2 HLA-A HLA-C HMGA1 ICAM1 IFNG IL1A IL5 IL6 CXCL8 IDO1 INHA ITGB2 KRT7 KRT19 LBR MAGEA1 MAGEA4 MB
MCM7 MDK MDM4 MIF CXCL9 MLH1 MMP3 MMP14 MSH3 MTHFR MUC4 MYCN NEDD4 NFKB1 NKX2-2 TBC1D25 PAEP PAX2 PAX7 PC PCNA PDCD1 PDGFRB PIK3CA PIK3CB
PIK3CD PIK3CG PLK1 PLS3 PMCH MED1 MAPK8 MAP2K7 PTEN PTGS2 PTN PTPN1 RAC1 RAD23B RBBP8 RBP4 RPL34 S100A4 SAI1 TSPAN31 CX3CL1 SELE SLC3A1 SLC6A4 SLC12A3
SMARCA1 SMARCA2 SMN1 SMN2 SNAI1 SRC STAT6 SYCP1 SYP ADAM17 TAGLN TAP1 TAFAZZIN TRBV20OR9-2 TFPI THAS THBD TLR3 EZR AIMP2 NR4A3 MLLT10 HMGA2 HBHR CDR3
NCOA3 AXIN2 TNFSF13 SNAP23 MBD2 USP6 REPS2 VAMP3 ADIPOQ GRAP2 PIEZO1 GINS1 SSX3 MSLN CIB1 CXCL13 AHSA1 NES PUF60 SIRT2 PPRC1 CIC SIRT1 KCNH4 SMUG1
RNF19A NGDN POLDIP2 NUPR1 FLVCR1 SS18L2 PIAS4 FXYD5 NANS DYM SLC12A9 KIDINS220 MIB1 PDZD4 PRM3 TSPYL2 RASAL3 BRD9 VTCN1 LBH KDM2B CCNB3 KCNH8 PWWP3B FRMPD2
KLHL34 GDF6 MIR10B MIR145 MIR155 MIR17 MIR183 MIR495 MIR92B FRMPD2B DUX4 MIR761 ERVW-4 LOC110806263

Disease: synovial sarcoma
UMLS: C0039101
